Organism: Homo sapiens
Source: Harmonizome dataset HMDB Metabolites of Enzymes
Set type: metabolite
Association: protein-metabolite associations by manual literature curation
Measurement: association by literature curation

Genes (34):
- APOA1 (apolipoprotein A1)
- APOA4 (apolipoprotein A4)
- APOA5 (apolipoprotein A5)
- APOB (apolipoprotein B)
- APOC3 (apolipoprotein C3)
- APOE (apolipoprotein E)
- CD36 (CD36 molecule (CD36 blood group))
- CEL (carboxyl ester lipase)
- CES1 (carboxylesterase 1)
- CETP (cholesteryl ester transfer protein)
- CPT1A (carnitine palmitoyltransferase 1A)
- CPT1B (carnitine palmitoyltransferase 1B)
- CPT2 (carnitine palmitoyltransferase 2)
- DGAT1 (diacylglycerol O-acyltransferase 1)
- DGAT2 (diacylglycerol O-acyltransferase 2)
- LIPA (lipase A, lysosomal acid type)
- LIPC (lipase C, hepatic type)
- LIPE (lipase E, hormone sensitive type)
- LIPF (lipase F, gastric type)
- LIPG (lipase G, endothelial type)
- LPL (lipoprotein lipase)
- MGLL (monoglyceride lipase)
- MOGAT1 (monoacylglycerol O-acyltransferase 1)
- MOGAT2 (monoacylglycerol O-acyltransferase 2)
- MOGAT3 (monoacylglycerol O-acyltransferase 3)
- MTTP (microsomal triglyceride transfer protein)
- P4HB (prolyl 4-hydroxylase subunit beta)
- PLB1 (phospholipase B1)
- PNLIP (pancreatic lipase)
- PNLIPRP1 (pancreatic lipase related protein 1)
- PNLIPRP2 (pancreatic lipase related protein 2 (gene/pseudogene))
- PNPLA3 (patatin like domain 3, 1-acylglycerol-3-phosphate O-acyltransferase)
- PNPLA4 (patatin like domain 4, phospholipase and triacylglycerol lipase)
- SLC27A1 (solute carrier family 27 member 1)

Gene set: TG(18:1(11Z)/22:6(4Z,7Z,10Z,13Z,16Z,19Z)/18:3(6Z,9Z,12Z))
Link: http://www.hmdb.ca/metabolites/HMDB49667
